TIMM10B
Homo sapiens, miEAA, miRTarBase mature

microRNAs (27):
- hsa-miR-342-3p
- hsa-miR-6720-5p
- hsa-miR-16-5p
- hsa-miR-1228-3p
- hsa-miR-6742-3p
- hsa-miR-218-5p
- hsa-miR-4793-3p
- hsa-miR-1262
- hsa-miR-877-3p
- hsa-miR-6776-5p
- hsa-miR-6736-5p
- hsa-miR-661
- hsa-miR-7850-5p
- hsa-miR-4701-3p
- hsa-miR-7977
- hsa-miR-508-5p
- hsa-miR-6515-5p
- hsa-miR-6512-3p
- hsa-miR-7703
- hsa-miR-4443
- hsa-miR-6849-3p
- hsa-miR-181a-2-3p
- hsa-miR-6509-3p
- hsa-miR-383-3p
- hsa-miR-766-3p
- hsa-miR-3612
- hsa-miR-650
